Compound: GSK-J1
Species: Homo sapiens
Database: DGIdb

Targets (5):
- KDM5A (lysine demethylase 5A): inhibitor; GuideToPharmacology
- KDM6A (lysine demethylase 6A): inhibitor; GuideToPharmacology
- KDM5B (lysine demethylase 5B): inhibitor; GuideToPharmacology
- KDM6B (lysine demethylase 6B): inhibitor; GuideToPharmacology
- KDM5C (lysine demethylase 5C): inhibitor; GuideToPharmacology
